CTD Gene-Chemical Interactions
Organism: Homo sapiens
Source: Harmonizome
Chemical-gene interactions curated from literature

2-ethyl-4-(4-hydroxyphenyl)-5-(4-(2-piperidin-1-ylethoxy)phenyl)-2-imidazoline: ESR1
zinc deuteroporphyrin IX 2,4-bis(glycol): HMOX1
N-(2-(2-ethyl-8,9-dihydrofuro(3,2-c)pyrazolo(1,5-a)pyridin-1-yl)ethyl)acetamide: MTNR1A, MTNR1B
Cholesterol Esters: ATP7B, LCAT
5-(3-chlorophenylamino)benzo(c)(2,6)naphthyridine-8-carboxylic acid: AKT1, CDKN1A, CSNK2A1, CSNK2B
valproyl-coenzyme A: CPT1A
Hydroxyindoleacetic Acid: ADRB2
13-hydroxy-9,11-octadecadienoic acid: ALOX15, CAT
diazepinylbenzoic acid: SLC1A1
N-(2-(3H-indol-3-yl)ethyl)-9-isopropyl-2-(5-methyl-3-pyridyl)purin-6-amine: ABCG2, AHR
N-(2-(dimethylamino)ethyl)-2-aminothiazonaphthalimide: BAX, BCL2, CDKN1A, TP53
N-(2-(m-methoxyphenyl)ethyl)-N-ethyl-2-(1-pyrrolidinyl)ethylamine: SIGMAR1
5-methoxyindoleacetic acid: SLC22A8
11-hydroxy-5,8,12,14-eicosatetraenoic acid: HPGD
4-aminocrotonic acid: BAD, CASP3, CASP9, GABRR3, PARP1
5-diisopropoxyphosphoryl-5-methyl-1-pyrroline-N-oxide: CD28
acetyl-leucyl-glutamyl-histidyl-aspartal: CASP8, CASP9, GJB1, GJB2, HMOX1
dimethyl sulfone: CAT, IL1B
3-(4-((2,6-dichloropyridin-4-yl)ethynyl)phenyl)propanoic acid: FFAR1
3-(3-dimethylaminopropylamino)-8-oxo-8H-acenaphtho(1,2-b)pyrrole-9-carbonitrile: ATM
4-hydroxyphenylacetic acid: CBS
  A monocarboxylic acid that is acetic acid in which one of the methyl hydrogens is substituted by a 4-hydroxyphenyl group. (Chemical Entities of Biological Interest Ontology, CHEBI_18101)
(4-formyl-9-methoxy-5-methyl-naphtho(2,3-b)furan-3-yl)methyl acetate: IFNG, IL15, IL2
Ionophores: CXCR1, CXCR2, SLC18A1
gamma-valerolactone: CYP1A2
  A butan-4-olide that is dihydrofuran-2(3H)-one substituted by a methyl group at position 5. It has been found in the urine samples of humans exposed to n-hexane. (Chemical Entities of Biological Interest Ontology, CHEBI_48569)
dicumyl peroxide: ODC1
caprylic aldehyde: AKR1B1, ALDH3B1
xylulose-5-phosphate: TALDO1
  A xylulose phosphate carrying a phospahte group at position 5. It is an intermediate metabolite in the pentose phosphate pathway. (Chemical Entities of Biological Interest Ontology, CHEBI_27354)
triethyl phosphate: TP53
  A trialkyl phosphate that is the triethy ester derivative of phosphoric acid. (Chemical Entities of Biological Interest Ontology, CHEBI_45927)
cisplatin-DNA adduct: MAP2K4
norgestimate, ethinyl estradiol drug combination: F2, F7, PROS1, THBD
